microRNA set: enzyme binding
Species: Mus musculus
Database: miEAA, miRPathDB GO Molecular function mature

microRNAs (3):
- mmu-miR-1843a-3p
- mmu-miR-27a-5p
- mmu-miR-496a-3p
